Organism: Drosophila melanogaster
Source: Gene Ontology annotations
Aspect: biological process
Evidence codes: HMP high-throughput mutant phenotype; IMP mutant phenotype; TAS traceable author statement

Genes annotated directly (11):
- ct (cut): involved in, TAS PMID:11810238
- dsh (dishevelled): involved in, IMP PMID:11970894
- fz2 (frizzled 2): involved in, IMP PMID:11970894
- Hrb87F (Heterogeneous nuclear ribonucleoprotein at 87F): involved in, IMP PMID:22922191
- hyd (hyperplastic discs): involved in, IMP PMID:402295
- inaC (inactivation no afterpotential C): involved in, IMP PMID:11970894
- InR (Insulin-like receptor): involved in, IMP PMID:23022298
- Nup107 (Nucleoporin 107kD): involved in, IMP PMID:26485283
- tj (traffic jam): involved in, HMP PMID:1783295
- tsr (twinstar): involved in, IMP PMID:11175754
- Wnt4 (Wnt oncogene analog 4): involved in, IMP PMID:11970894

Further genes annotated to more specific terms (1):
- bab2 (bric a brac 2)

GO term: female gonad development
The process whose specific outcome is the progression of the female gonad over time, from its formation to the mature structure.
Identifier: GO:0008585
Parent terms: is a gonad development; part of development of primary female sexual characteristics
Child terms with annotated genes: female gonad morphogenesis (1)
